# acanthoma

Organism: Homo sapiens
Source: DISEASES (Jensen lab), knowledge channel; confidence from 1 to 5

A neoplasm composed of squamous or epidermal cells.

Genes annotated directly (6):
- ACTB (actin beta): confidence 2, AmyCo
- ACTG1 (actin gamma 1): confidence 2, AmyCo
- KRT1 (keratin 1): confidence 4, AmyCo
- KRT14 (keratin 14): confidence 4, AmyCo
- KRT5 (keratin 5): confidence 4, AmyCo
- LGALS7 (galectin 7): confidence 2, AmyCo

Identifier: DOID:174
Synonyms: Acanthomas; Degos Acanthoma
Parent terms: is a squamous cell neoplasm; is a Skin Neoplasms
Child terms with annotated genes: seborrheic keratosis (6)
